Compound: PD233862
Species: Homo sapiens
Database: Probes & Drugs

Targets (6):
- FFP: biochemical pActivity 4.1
- GAA (alpha glucosidase): biochemical pActivity 4.65
- KMT2A (lysine methyltransferase 2A): biochemical pActivity 4.45
- MEN1 (menin 1): biochemical pActivity 4.45
- POLB (DNA polymerase beta): biochemical pActivity 5.05
- TGR: biochemical pActivity 4.3
